Organism: Drosophila melanogaster
Source: Gene Ontology annotations
Aspect: cellular component
Evidence codes: IDA direct assay

Genes annotated directly (3):
- Klp10A (Kinesin-like protein at 10A): located in, IDA PMID:18250200
- ssp2 (short spindle 2): located in, IDA PMID:26668329
- Grip71 (Grip71): located in, IDA PMID:30087124

GO term: meiotic spindle pole
Either of the ends of a meiotic spindle, a spindle that forms as part of meiosis, where spindle microtubules are organized; usually contains a microtubule organizing center and accessory molecules, spindle microtubules and astral microtubules.
Identifier: GO:0090619
Parent terms: is a spindle pole; part of meiotic spindle
